Organism: Homo sapiens
Source: Harmonizome dataset WikiPathways Pathways 2024
Set type: pathway
Association: protein-pathway associations from curated pathways
Measurement: association by literature curation

Genes (55):
- NPPA (natriuretic peptide A)
- HDAC9 (histone deacetylase 9)
- GSK3B (glycogen synthase kinase 3 beta)
- RAF1 (Raf-1 proto-oncogene, serine/threonine kinase)
- MEF2A (myocyte enhancer factor 2A)
- MAP2K7 (mitogen-activated protein kinase kinase 7)
- EGF (epidermal growth factor)
- MAP2K1 (mitogen-activated protein kinase kinase 1)
- MAPK3 (mitogen-activated protein kinase 3)
- PDPK1 (3-phosphoinositide dependent protein kinase 1)
- CHUK (component of inhibitor of nuclear factor kappa B kinase complex)
- NFKB1 (nuclear factor kappa B subunit 1)
- CALM1 (calmodulin 1)
- PPP3CA (protein phosphatase 3 catalytic subunit alpha)
- IKBKE (inhibitor of nuclear factor kappa B kinase subunit epsilon)
- MAPK1 (mitogen-activated protein kinase 1)
- HDAC5 (histone deacetylase 5)
- TNF (tumor necrosis factor)
- MAPK14 (mitogen-activated protein kinase 14)
- MTOR (mechanistic target of rapamycin kinase)
- MAP2K2 (mitogen-activated protein kinase kinase 2)
- MAP2K5 (mitogen-activated protein kinase kinase 5)
- IKBKB (inhibitor of nuclear factor kappa B kinase subunit beta)
- AKT2 (AKT serine/threonine kinase 2)
- MAP3K1 (mitogen-activated protein kinase kinase kinase 1)
- NFATC2 (nuclear factor of activated T cells 2)
- FGFR2 (fibroblast growth factor receptor 2)
- PLA2G2A (phospholipase A2 group IIA)
- MAP2K3 (mitogen-activated protein kinase kinase 3)
- TGFB1 (transforming growth factor beta 1)
- MAP2K6 (mitogen-activated protein kinase kinase 6)
- MAPK8 (mitogen-activated protein kinase 8)
- CDK7 (cyclin dependent kinase 7)
- TGFBR1 (transforming growth factor beta receptor 1)
- MAP3K7 (mitogen-activated protein kinase kinase kinase 7)
- MAP3K14 (mitogen-activated protein kinase kinase kinase 14)
- IGF1 (insulin like growth factor 1)
- PRKG1 (protein kinase cGMP-dependent 1)
- MAP2K4 (mitogen-activated protein kinase kinase 4)
- PRKCA (protein kinase C alpha)
- PRKD1 (protein kinase D1)
- GUCA1A (guanylate cyclase activator 1A)
- HDAC4 (histone deacetylase 4)
- CAMK2D (calcium/calmodulin dependent protein kinase II delta)
- AKT1 (AKT serine/threonine kinase 1)
- TNFRSF1A (TNF receptor superfamily member 1A)
- HDAC7 (histone deacetylase 7)
- MAPK7 (mitogen-activated protein kinase 7)
- CDK9 (cyclin dependent kinase 9)
- RAC1 (Rac family small GTPase 1)
- FGF2 (fibroblast growth factor 2)
- IKBKG (inhibitor of nuclear factor kappa B kinase regulatory subunit gamma)
- NRG1 (neuregulin 1)
- LOC124906959 (pepsin A-4-like)
- MAP4K1 (mitogen-activated protein kinase kinase kinase kinase 1)

Set: Cardiac hypertrophic response
Link: https://www.wikipathways.org/pathways/WP2795.html
